RPL13AP3
Homo sapiens, miEAA, NPInter mature

microRNAs (5):
- hsa-miR-143-3p
- hsa-miR-4770
- hsa-miR-532-3p
- hsa-miR-6088
- hsa-miR-874-3p
